Organism: Mus musculus
Source: Enrichr library MGI Mammalian Phenotype Level 4 2024
Set type: genes associated with a phenotype
Resource: http://www.informatics.jax.org/

Genes (9):
- Slc13a5 (solute carrier family 13 (sodium-dependent citrate transporter), member 5)
- Zfand5 (zinc finger, AN1-type domain 5)
- Epm2aip1 (EPM2A interacting protein 1)
- Cyth3 (cytohesin 3)
- Col1a1 (collagen, type I, alpha 1)
- Dusp1 (dual specificity phosphatase 1)
- Opa1 (OPA1, mitochondrial dynamin like GTPase)
- Arrdc3 (arrestin domain containing 3)
- Cidec (cell death-inducing DFFA-like effector c)

Gene list: Decreased Susceptibility To Age Related Obesity MP:0003213
